Organism: Xenopus tropicalis
Source: Gene Ontology annotations
Aspect: biological process
Evidence codes: IEA electronic annotation

Genes annotated directly: acts upstream of or within, IEA (6):
atg7 dtl mettl16 prkaa1 prkaa2 trim32

Further genes annotated to more specific terms (102):
abhd5 ago2 alkbh5 ambra1 asb11 asb13 asb5 asb9 atg2a atxn3 axin2 becn1 ccdc22 cdc20 cdc20b clu cnot1 cnot2 cnot3 cnot6l cnot7 cnot8 cpeb3 csnk1e dcp1a
dcp1b dcp2 dcps det1 dis3l2 fbxo22 fbxo7 fbxw7 flcn fmr1 foxo1 fzr1 gsk3a gsk3b ikbke khnyn klhl40 LOC116406464 lsm1 mettl14 nprl3 pabir2 pabpn1l pan2 pan3
parn patl1 patl2 plekhf1 plekhn1 pnpla2 pnpla3 rab3gap1 rbm24 rc3h1 rnf152 rnf180 rnft1 rnft2 samd4b sesn1 sesn2 sesn3 sh3bp4 snx30 snx4 socs4 sting1 svip tbk1
tfeb tmem259 tmem59 tnrc6a tnrc6b tnrc6c trib1 trib2 trim13 trim59 tsc2 tut1 tut4 tut7 wdr24 XB5726464 ythdf1 ythdf2 ythdf3 zc3h12a zc3h12b zc3h12c zfp36 zfp36l1 zfp36l2
zfp36l2l zfp36l2l.2

GO term: positive regulation of catabolic process
Any process that activates or increases the frequency, rate or extent of the chemical reactions and pathways resulting in the breakdown of substances.
Identifier: GO:0009896
Synonyms: positive regulation of breakdown; positive regulation of catabolism; positive regulation of degradation; up regulation of catabolic process; up-regulation of catabolic process; upregulation of catabolic process
Parent terms: is a positive regulation of metabolic process; is a regulation of catabolic process
Regulates: positively regulates catabolic process
Child terms with annotated genes: positive regulation of autophagy (28); positive regulation of protein catabolic process (30); RNA destabilization (42); positive regulation of lipid catabolic process (3); positive regulation of mRNA catabolic process (45)
